GO0007603 phototransduction visible light
Homo sapiens, miEAA, miRWalk GO mature

microRNAs (2):
hsa-miR-335-5p, hsa-miR-3615
